Organism: Rattus norvegicus
Source: Gene Ontology annotations
Aspect: biological process
Evidence codes: ISO sequence orthology; ISS sequence or structural similarity

Genes annotated directly (1):
- Hnmt: involved in, ISS; ISO

GO term: histamine catabolic process
The chemical reactions and pathways resulting in the breakdown of histamine, a physiologically active amine, found in plant and animal tissue and released from mast cells as part of an allergic reaction in humans.
Identifier: GO:0001695
Synonyms: histamine breakdown; histamine catabolism; histamine degradation
Parent terms: is a histamine metabolic process; is a biogenic amine catabolic process; is a imidazole-containing compound catabolic process
